# Opioid use disorder

Organism: Homo sapiens
Source: DisGeNET, all sources
Class: Mental or Behavioral Dysfunction

Score below 0.1, mostly text-mined (23):
- OPRM1 (opioid receptor mu 1)
- COMMD3 (COMM domain containing 3)
- CRH (corticotropin releasing hormone)
- IL6 (interleukin 6)
- ACAT1 (acetyl-CoA acetyltransferase 1)
- BCHE (butyrylcholinesterase)
- BDNF (brain derived neurotrophic factor)
- DAPK3 (death associated protein kinase 3)
- GCG (glucagon)
- HCRT (hypocretin neuropeptide precursor)
- IL10 (interleukin 10)
- LGALS1 (galectin 1)
- MAT1A (methionine adenosyltransferase 1A)
- MET (MET proto-oncogene, receptor tyrosine kinase)
- C1QL1 (complement C1q like 1)
- ACAD8 (acyl-CoA dehydrogenase family member 8)
- GAL (galanin and GMAP prepropeptide)
- AICDA (activation induced cytidine deaminase)
- CLMP (CXADR like cell adhesion molecule)
- ZGPAT (zinc finger CCCH-type and G-patch domain containing)
- DDX53 (DEAD-box helicase 53)
- MIR133B (microRNA 133b)
- PSS (Potocki-Shaffer syndrome)

UMLS: C4324621
